mammary gland epithelium development (GO:0061180)
Homo sapiens, miEAA, GO Annotations indirect mature

microRNAs (153):
hsa-miR-101-3p, hsa-miR-1207-5p, hsa-miR-1228-3p, hsa-miR-1238-3p, hsa-miR-124-3p, hsa-miR-1255b-2-3p, hsa-miR-125a-3p, hsa-miR-125a-5p, hsa-miR-125b-5p, hsa-miR-1273h-5p, hsa-miR-129-1-3p, hsa-miR-129-2-3p, hsa-miR-129-5p, hsa-miR-1301-3p, hsa-miR-1321, hsa-miR-135a-5p, hsa-miR-1468-3p, hsa-miR-149-3p, hsa-miR-150-5p, hsa-miR-155-3p, hsa-miR-16-5p, hsa-miR-181a-5p, hsa-miR-192-5p, hsa-miR-195-5p, hsa-miR-199a-5p,
hsa-miR-19a-3p, hsa-miR-19b-3p, hsa-miR-204-5p, hsa-miR-2116-3p, hsa-miR-215-5p, hsa-miR-216a-5p, hsa-miR-2276-5p, hsa-miR-23a-5p, hsa-miR-23b-5p, hsa-miR-24-3p, hsa-miR-29c-3p, hsa-miR-29c-5p, hsa-miR-30a-3p, hsa-miR-30b-3p, hsa-miR-30d-3p, hsa-miR-30e-3p, hsa-miR-3124-3p, hsa-miR-3126-5p, hsa-miR-3150b-3p, hsa-miR-3183, hsa-miR-335-5p, hsa-miR-3615, hsa-miR-3665, hsa-miR-3667-3p, hsa-miR-3681-5p,
hsa-miR-3685, hsa-miR-3689a-3p, hsa-miR-3689b-3p, hsa-miR-3689c, hsa-miR-3689d, hsa-miR-3691-5p, hsa-miR-3714, hsa-miR-375-3p, hsa-miR-378a-5p, hsa-miR-3934-5p, hsa-miR-4328, hsa-miR-4433b-3p, hsa-miR-4455, hsa-miR-4469, hsa-miR-4487, hsa-miR-4510, hsa-miR-4632-3p, hsa-miR-4685-5p, hsa-miR-4689, hsa-miR-4691-5p, hsa-miR-4698, hsa-miR-4710, hsa-miR-4713-5p, hsa-miR-4722-5p, hsa-miR-4723-3p,
hsa-miR-4728-5p, hsa-miR-4731-5p, hsa-miR-4736, hsa-miR-4739, hsa-miR-4747-5p, hsa-miR-4756-5p, hsa-miR-4763-3p, hsa-miR-4764-5p, hsa-miR-4784, hsa-miR-518a-5p, hsa-miR-5196-5p, hsa-miR-527, hsa-miR-532-3p, hsa-miR-548aj-5p, hsa-miR-548an, hsa-miR-548as-3p, hsa-miR-548aw, hsa-miR-548f-5p, hsa-miR-548g-5p, hsa-miR-548x-5p, hsa-miR-568, hsa-miR-5684, hsa-miR-5692a, hsa-miR-574-5p, hsa-miR-6077,
hsa-miR-6127, hsa-miR-6129, hsa-miR-6130, hsa-miR-6133, hsa-miR-6134, hsa-miR-640, hsa-miR-642a-5p, hsa-miR-659-5p, hsa-miR-670-3p, hsa-miR-6747-3p, hsa-miR-6749-3p, hsa-miR-6769b-3p, hsa-miR-6779-5p, hsa-miR-6780a-5p, hsa-miR-6785-5p, hsa-miR-6790-3p, hsa-miR-6792-3p, hsa-miR-6799-5p, hsa-miR-6808-5p, hsa-miR-6814-3p, hsa-miR-6815-5p, hsa-miR-6817-3p, hsa-miR-6821-3p, hsa-miR-6834-5p, hsa-miR-6837-5p,
hsa-miR-6843-3p, hsa-miR-6848-3p, hsa-miR-6849-5p, hsa-miR-6851-5p, hsa-miR-6858-5p, hsa-miR-6865-5p, hsa-miR-6867-5p, hsa-miR-6871-5p, hsa-miR-6872-5p, hsa-miR-6873-3p, hsa-miR-6875-5p, hsa-miR-6879-5p, hsa-miR-6883-5p, hsa-miR-6886-5p, hsa-miR-6892-3p, hsa-miR-6893-5p, hsa-miR-7106-5p, hsa-miR-7110-3p, hsa-miR-7113-5p, hsa-miR-7150, hsa-miR-764, hsa-miR-765, hsa-miR-766-5p, hsa-miR-7854-3p, hsa-miR-8485,
hsa-miR-873-5p, hsa-miR-940, hsa-miR-9500
